Organism: Homo sapiens
Source: miEAA, miRPathDB Reactome mature

microRNAs (7):
- hsa-miR-181b-5p
- hsa-miR-22-3p
- hsa-miR-3120-3p
- hsa-miR-335-5p
- hsa-miR-33a-5p
- hsa-miR-662
- hsa-miR-7160-3p

microRNA set: Metabolism of steroids
